Organism: Gallus gallus
Source: Gene Ontology annotations
Aspect: biological process
Evidence codes: IEA electronic annotation

Genes annotated directly (1):
- SLC17A8 (solute carrier family 17 member 8): involved in, IEA

GO term: positive regulation of glutamate uptake involved in transmission of nerve impulse
Any process that activates, maintains or increases the frequency, rate or extent of the directed movement of L-glutamate into a neuron or glial cell.
Identifier: GO:0051951
Synonyms: positive regulation of glutamate reuptake; positive regulation of glutamate uptake involved in conduction of nerve impulse; up regulation of glutamate uptake during transmission of nerve impulse; up-regulation of glutamate uptake during transmission of nerve impulse; upregulation of glutamate uptake during transmission of nerve impulse
Parent terms: is a positive regulation of L-glutamate import across plasma membrane; is a positive regulation of neurotransmitter uptake; is a regulation of glutamate uptake involved in transmission of nerve impulse
Regulates: positively regulates glutamate reuptake
